Curated Gene Ontology annotations of one organism
Evidence codes: EXP inferred from experiment

host cell mitochondrion (cellular component, GO:0033650)
- DPV022 (Apoptosis regulator DPV022): located in, EXP PMID:21159883

Organism: Deerpox virus W-848-83
